Von Willebrand disease type 2B
Homo sapiens, Orphanet rare diseases and associated genes

A subtype of type 2 von Willebrand disease characterized by a bleeding disorder associated with increased affinity of the Willebrand factor (VWF) for platelets leading to rapid clearance of both the platelets (increasing the risk of thrombocytopenia) and VWF from the plasma. The disease manifests as mucocutaneous bleeding (menorrhagia, epistaxis, gastrointestinal hemorrhage, etc.).

Identifier: ORPHA:166087
Parent terms: is a Von Willebrand disease type 2

Associated genes (1):
- VWF (von Willebrand factor): disease-causing germline mutation(s), PMID:20301765
